Organism: Saccharomyces cerevisiae S288C
Source: Gene Ontology annotations
Aspect: molecular function
Evidence codes: IBA biological aspect of ancestor; IEA electronic annotation

Genes annotated directly (1):
- ANT1 (Ant1p): enables, IEA; IBA

Further genes annotated to more specific terms (6):
AAC1, AAC3, ODC1, ODC2, PET9, SAL1

GO term: ADP transmembrane transporter activity
Enables the transfer of ADP, adenosine diphosphate, from one side of a membrane to the other.
Identifier: GO:0015217
Parent terms: is a adenine nucleotide transmembrane transporter activity; is a purine ribonucleotide transmembrane transporter activity
Child terms with annotated genes: ATP:ADP antiporter activity (6)
